primary miRNA processing
Mus musculus, Gene Ontology annotations

A process involved in the conversion of a primary microRNA transcript into a pre-microRNA molecule.

Identifier: GO:0031053
Synonyms: pri-miRNA processing; primary microRNA processing; primary miRNA modification
Parent terms: is a miRNA processing
Aspect: biological process
Evidence codes: IBA biological aspect of ancestor; IDA direct assay; IEA electronic annotation; IGI genetic interaction; IMP mutant phenotype; ISO sequence orthology; ISS sequence or structural similarity; NAS non-traceable author statement

Genes annotated directly (12):
- Ddx5 (DEAD box helicase 5): involved in, ISO
- BB283400 (expressed sequence BB283400): acts upstream of or within, IGI with Ddx3x PMID:28819115 | acts upstream of or within positive effect, IDA PMID:28819115
- Dgcr8 (DGCR8, microprocessor complex subunit): acts upstream of or within, ISO | involved in, IEA; IBA; ISO
- Ddx3x (DEAD box helicase 3, X-linked): acts upstream of or within, IGI with MGI:MGI:5610274 PMID:28819115 | acts upstream of or within negative effect, IDA PMID:28819115; IMP PMID:28819115; ISS PMID:28819115
- Srsf3 (serine and arginine-rich splicing factor 3): involved in, IEA; ISO
- Mettl3 (methyltransferase 3, N6-adenosine-methyltransferase complex catalytic subunit): involved in, ISS; ISO
- Srrt (serrate RNA effector molecule homolog (Arabidopsis)): involved in, IMP PMID:19632182; IBA; IEA; ISO
- Hnrnpa2b1 (heterogeneous nuclear ribonucleoprotein A2/B1): involved in, ISS; IEA; ISO
- Pus10 (pseudouridylate synthase 10): involved in, ISS; IBA; IEA; ISO
- Ncbp2 (nuclear cap binding protein subunit 2): involved in, NAS PMID:19632182
- Drosha (drosha, ribonuclease type III): involved in, IBA; IEA; ISO
- Ncbp1 (nuclear cap binding protein subunit 1): involved in, NAS PMID:19632182

Complexes and other annotated entities (1):
- Nuclear cap-binding complex: involved in, NAS PMID:19632182
